Gene list: MP_PROGRESSIVE_MUSCLE_WEAKNESS
Species: Mus musculus
Database: MSigDB 2026.2.Mm, Mammalian Phenotype Ontology
Description: increasing loss of muscle strength over time
Exact source: MP:0000748

Members (34):
- Sod1 (superoxide dismutase 1, soluble)
- Vegfa (vascular endothelial growth factor A)
- Zmpste24 (zinc metallopeptidase, STE24)
- Kif1b (kinesin family member 1B)
- Musk (muscle, skeletal, receptor tyrosine kinase)
- Clp1 (CLP1, cleavage and polyadenylation factor I subunit)
- Afg3l2 (AFG3-like AAA ATPase 2)
- Usp14 (ubiquitin specific peptidase 14)
- Mdga2 (MAM domain containing glycosylphosphatidylinositol anchor 2)
- Galc (galactosylceramidase)
- Gaa (glucosidase, alpha, acid)
- Dnajc5 (DnaJ heat shock protein family (Hsp40) member C5)
- Mtm1 (X-linked myotubular myopathy gene 1)
- Dysf (dysferlin)
- Psap (prosaposin)
- Dhtkd1 (dehydrogenase E1 and transketolase domain containing 1)
- Lmna (lamin A)
- Gmppa (GDP-mannose pyrophosphorylase A)
- Sgcg (sarcoglycan, gamma (dystrophin-associated glycoprotein))
- Vps54 (VPS54 GARP complex subunit)
- Des (desmin)
- Dnajc11 (DnaJ heat shock protein family (Hsp40) member C11)
- Dmpk (dystrophia myotonica-protein kinase)
- Lama2 (laminin, alpha 2)
- Lncpint (long non-protein coding RNA, Trp53 induced transcript)
- Gnptab (N-acetylglucosamine-1-phosphate transferase, alpha and beta subunits)
- Scn8a (sodium channel, voltage-gated, type VIII, alpha)
- Gas7 (growth arrest specific 7)
- Tbce (tubulin-specific chaperone E)
- Neb (nebulin)
- Ar (androgen receptor)
- Gan (giant axonal neuropathy)
- Asah1 (N-acylsphingosine amidohydrolase 1)
- Vcp (valosin containing protein)
